Organism: Mus musculus
Source: Rat Genome Database disease ontology annotations
Evidence codes: IDA direct assay; IEP expression pattern; IGI genetic interaction; IMP mutant phenotype; ISO sequence orthology

Genes annotated directly (53):
- Mmp2 (matrix metallopeptidase 2): ISO from CTD PMID:22479529
- Il1rn (interleukin 1 receptor antagonist): resistance, ISO PMID:20538031
- Cfb (complement factor B): IEP PMID:3183062; IMP PMID:10623824; ISO PMID:21893562
- Tlr7 (toll-like receptor 7): IMP PMID:19944565
- Mbl2 (mannose-binding lectin (protein C) 2): disease progression, ISO PMID:24850777
- Tlr9 (toll-like receptor 9): IMP PMID:23467932; ISO PMID:19578108; ISO PMID:20497632 | severity, IEP PMID:17469139 | treatment, IDA PMID:21127878
- Tnfrsf11b (tumor necrosis factor receptor superfamily, member 11b (osteoprotegerin)): ISO PMID:21691937
- H2-Eb1 (histocompatibility 2, class II antigen E beta): susceptibility, ISO PMID:12651073
- Stat4 (signal transducer and activator of transcription 4): IMP PMID:20980973
- Apoc3 (apolipoprotein C-III): ISO PMID:17957542
- Snrpe (small nuclear ribonucleoprotein E): treatment, IDA PMID:15494537
- Sell (selectin, lymphocyte): IEP PMID:20512127
- H2-Aa (histocompatibility 2, class II antigen A, alpha): ISO PMID:12651073 | susceptibility, ISO PMID:12651073
- Cd40lg (CD40 ligand): IDA PMID:11751940; ISO PMID:20726330 | treatment, IMP PMID:13130474; ISO PMID:12632425; ISO PMID:15693003
- Ifng (interferon gamma): ISO PMID:22764573; ISO PMID:29925830; ISO from CTD PMID:31182691
- Cfh (complement component factor h): ISO PMID:22171659
- Otub1 (OTU domain, ubiquitin aldehyde binding 1): ISO PMID:22279542
- Tnfrsf1b (tumor necrosis factor receptor superfamily, member 1b): treatment, IDA PMID:22674120; ISO PMID:22846145
- Stat6 (signal transducer and activator of transcription 6): disease progression, IMP PMID:12874250
- Ager (advanced glycosylation end product-specific receptor): ISO PMID:22513366
- Vcam1 (vascular cell adhesion molecule 1): severity, ISO PMID:22788914
- Clu (clusterin): IEP PMID:9546356
- Tnfrsf1a (tumor necrosis factor receptor superfamily, member 1a): ISO PMID:10906156 | severity, IGI PMID:19201910
- Itgam (integrin alpha M): ISO PMID:21719445
- Col1a1 (collagen, type I, alpha 1): IDA PMID:7700025; IEP PMID:7723234; ISO PMID:21354048
- Fcgr4 (Fc receptor, IgG, low affinity IV): susceptibility, ISO PMID:17596285
- Jak1 (Janus kinase 1): ISO from CTD PMID:31182691
- Muc20 (mucin 20): IEP PMID:14565953
- Crp (C-reactive protein, pentraxin-related): ISO PMID:15692982; ISO PMID:17596285; ISO PMID:18852001
- Mtor (mechanistic target of rapamycin kinase): IMP PMID:17283580
- Egf (epidermal growth factor): ISO PMID:21354048
- Csf1 (colony stimulating factor 1 (macrophage)): IMP PMID:21885670; ISO PMID:17659436
- Fas (Fas cell surface death receptor): ISO from CTD PMID:33632240
- Ctla4 (cytotoxic T-lymphocyte-associated protein 4): ISO PMID:15146424
- Ccl2 (C-C motif chemokine ligand 2): severity, ISO PMID:8558841 | susceptibility, ISO PMID:15188361
- Pdcd1 (programmed cell death 1): ISO PMID:15352422; ISO PMID:15934088 | onset, IMP PMID:21041733
- Serping1 (serine (or cysteine) peptidase inhibitor, clade G, member 1): ISO from CTD PMID:4014294
- C3 (complement component 3): ISO PMID:21888025; ISO from CTD PMID:31182691
- Mpo (myeloperoxidase): susceptibility, ISO PMID:17896805
- Fcgr3 (Fc receptor, IgG, low affinity III): ISO PMID:15004265
- Nr3c1 (nuclear receptor subfamily 3, group C, member 1): IEP PMID:21509671; ISO PMID:17880936
- Fcgr2b (Fc receptor, IgG, low affinity IIb): IMP PMID:15681388
- Stat1 (signal transducer and activator of transcription 1): ISO from CTD PMID:31182691
- Cd40 (CD40 antigen): treatment, IDA PMID:18566369; IDA PMID:19265127; IMP PMID:23799000
- Mir125a (microRNA 125a): ISO PMID:30972208
- Il1b (interleukin 1 beta): IDA PMID:21641991; IEP PMID:20410215
- Mmp9 (matrix metallopeptidase 9): ISO from CTD PMID:22479529
- Il17a (interleukin 17A): treatment, IDA PMID:25129462
- Il18 (interleukin 18): IEP PMID:20980973
- Ccl3 (C-C motif chemokine ligand 3): IEP PMID:18187931
- Tnf (tumor necrosis factor): ISO PMID:7750940
- Klkb1 (kallikrein B, plasma 1): susceptibility, ISO PMID:19307730
- Ccr1 (C-C motif chemokine receptor 1): disease progression, IMP PMID:15153561

Shown not to apply (2):
- Crp : no association, ISO PMID:20039408
- Tlr9 : no association, ISO PMID:22787315

Disease: lupus nephritis
A glomerulonephritis that is characterized by inflammation of the kidneys resulting from systemic lupus erythematosus.
Identifier: DOID:0080162
Synonyms: Lupus Glomerulonephritides; Lupus Glomerulonephritis; Lupus Nephritides; SLE nephritis; Systemic Lupus Erythematosus with Nephritis
Parent terms: is a nephritis; is a glomerulonephritis; is a systemic lupus erythematosus
